Organism: Mus musculus
Source: miEAA, GO Annotations indirect mature

microRNAs (65):
mmu-let-7a-5p mmu-let-7e-5p mmu-miR-1187 mmu-miR-1198-5p mmu-miR-125a-5p mmu-miR-150-5p mmu-miR-15a-5p mmu-miR-1933-3p mmu-miR-1943-5p mmu-miR-1971 mmu-miR-1981-5p mmu-miR-19b-3p mmu-miR-21a-3p mmu-miR-223-3p mmu-miR-23a-3p mmu-miR-24-3p mmu-miR-27a-3p mmu-miR-297a-5p mmu-miR-297b-5p mmu-miR-297c-5p mmu-miR-29a-3p mmu-miR-301b-3p mmu-miR-3069-5p mmu-miR-3074-2-3p mmu-miR-30e-5p
mmu-miR-3110-5p mmu-miR-324-3p mmu-miR-329-3p mmu-miR-340-5p mmu-miR-343 mmu-miR-344d-3p mmu-miR-344e-3p mmu-miR-3473c mmu-miR-34a-5p mmu-miR-34b-5p mmu-miR-34c-5p mmu-miR-362-3p mmu-miR-362-5p mmu-miR-410-3p mmu-miR-431-5p mmu-miR-449a-5p mmu-miR-449b mmu-miR-449c-5p mmu-miR-466a-5p mmu-miR-466d-5p mmu-miR-466e-5p mmu-miR-466i-3p mmu-miR-466i-5p mmu-miR-466k mmu-miR-466l-5p
mmu-miR-466p-5p mmu-miR-467a-5p mmu-miR-503-5p mmu-miR-511-3p mmu-miR-5125 mmu-miR-5127 mmu-miR-669d-5p mmu-miR-669e-5p mmu-miR-677-5p mmu-miR-706 mmu-miR-743a-3p mmu-miR-743b-3p mmu-miR-758-3p mmu-miR-7a-1-3p mmu-miR-7a-2-3p

microRNA set: positive regulation of release of sequestered calcium ion into cytosol (GO:0051281)
